regulation of amyloid-beta clearance
Homo sapiens, Harmonizome dataset GO Biological Process Annotations 2023

Any process that modulates the frequency, rate or extent of beta-amyloid clearance. (Gene Ontology, GO_1900221)

Link: http://amigo.geneontology.org/amigo/term/GO_1900221
Set type: biological process
Association: gene-biological process associations from curated gene annotations
Measurement: association by literature curation

Genes (16):
ABCA7, APOE, CLU, CYP51A1, HDAC1, HMGCR, IFNG, IFNGR1, IL4, LRP1, LRPAP1, MYOCD, ROCK1, SRF, TNF, TREM2
